Myod1 (myogenic differentiation 1)
Rattus norvegicus, TFLink, small- and large-scale evidence

Targets (3):
Mlc1, Myl1, Myog
